Meier-Gorlin syndrome 1
Xenopus tropicalis, Alliance of Genome Resources disease annotations

A Meier-Gorlin syndrome that has material basis in homozygous or compound heterozygous mutation in the ORC1 gene on chromosome 1p32.

Identifier: DOID:0080512
Synonyms: MGORS1; ORC1-related condition
Parent terms: is a autosomal recessive disease; is a Meier-Gorlin syndrome
Evidence codes: IEA electronic annotation

Associated genes (1):
- orc1 (origin recognition complex subunit 1): implicated via orthology, IEA based on ORC1 (Hsa)
